# tRNA wobble guanine modification

Organism: Dictyostelium discoideum
Source: Gene Ontology annotations
Aspect: biological process
Evidence codes: IEA electronic annotation

The process in which a guanine at position 34 of a tRNA is post-transcriptionally modified. The wobble nucleoside of the tRNA sequence  (position 34) corresponds to the first position of the anticodon.

Genes annotated directly (3):
- DDB_G0275613 (hypothetical protein): involved in, IEA
- DDB_G0283445 (hypothetical protein): involved in, IEA
- qtrt1 (queuine tRNA-ribosyltransferase): involved in, IEA

Identifier: GO:0002099
Parent terms: is a tRNA wobble base modification
